DBX2 human tf ARCHS4 coexpression
Homo sapiens, Enrichr library ARCHS4 TFs Coexp

Set type: genes whose expression correlates most with the named gene across public RNA-seq samples
Resource: http://amp.pharm.mssm.edu/archs4

Genes (299):
ABCG2, AC004938.5, AC007041.2, AC009506.2, AC017035.2, AC091492.2, AC108925.1, AC159540.14, ADCYAP1R1, ADGRA1, ADGRB3, ADGRL3, AGAP14P, ALG5, ANKFN1, ARID1B, ARNT2, ATP1B2, BAG3, BBOX1, BBS9, BCAN, BLOC1S3, BMPR2, BRWD1,
BTBD7, CACYBP, CADM2, CAVIN2, CBX3P9, CCDC146, CCDC170, CCT5P2, CDK2AP1, CETP, CIAPIN1P, CIMAP1C, CISD2, CPNE5, CRLS1, CSPG5, CTA-313A17.2, CTD-3088G3.8, CTNND2, CYP26B1, DBI, DBX1, DCLK1, DCLK2, DDX11L10,
DDX11L9, DIPK1C, DKK1, DNAI4, DNAJA4, DNAJB1, DNAJB6, DOCK3, DRP2, DSCAML1, DTNA, DTX4, E2F6P4, EIF1P7, ENKUR, EPS15P1, ERVV-2, ETV5, FANCM, FAT3, FBXO6, FEZ1, FGF1, FGFBP3, FIZ1,
FKBP4, FO538757.2, FXNP2, FZD1, GAB1, GABBR1, GFAP, GINS3, GJC1, GLB1L, GLDCP1, GPC5, GPM6B, GPR4, GPRC5B, GPS2P1, GRIK4, GRM3, GSTA6P, GTF2IRD1P1, HDHD2, HES5, HEY1, HMGB1P16, HOXA11,
HSP90AA1, HSPB2-C11orf52, HSPD1P2, HSPD1P3, HSPE1P11, HSPH1, ID4, IGDCC3, IGSF11, ILDR2, IMPDH1P10, INSIG1, INTS6, ISM1, ITM2A, JUN, KAZN, KCND2, KCND3, KCNJ10, KCNN1, KIF28P, LDLRAD3, LHX6, LIMS3,
LL0XNC01-116E7.1, LRP4, LRP8, LRRC4C, LRRC55, MAGED4B, MAGEL2, MAPK4, MARCKS, MESP2, MIR9-1HG, MMD2, MPDZ, MT3, NALF2, NAP1L1P2, NBPF11, NCAN, NCBP2L, NHSL1, NIP7P3, NKAIN4, NKX6-1, NLGN4X, NOSTRIN,
NR5A2, NRARP, NTM, NTNG1, NTRK2, NTSR2, NUFIP1P1, OFCC1, OLIG1, OLIG2, OR7E14P, OR7E154P, OVGP1, PA2G4P1, PABPC1P7, PAGR1, PAICSP4, PARD3B, PCDH10, PCDH19, PCDHB10, PCDHGC3, PGAM1P7, PHYHIPL, PITX3,
PKIB, PLPP3, PMP2, PON2, POU3F2, PPBPP2, PPP3CA, PRR14, PTCH1, PTPRZ1, QKI, RAP2C, RARS1P1, RBMY2FP, RGMA, RGS6, RND2, RNF138, ROBO2, RP1-179P9.3, RP1-39G22.4, RP11-1180F24.1, RP11-119F19.4, RP11-1275J23.3, RP11-157D18.2,
RP11-175P13.3, RP11-195E2.1, RP11-198M15.1, RP11-229A12.2, RP11-248E9.7, RP11-269G24.7, RP11-302B13.5, RP11-322E11.6, RP11-365D9.1, RP11-3K24.1, RP11-517P14.7, RP11-524C21.1, RP11-548K12.4, RP11-589M4.4, RP11-709A23.2, RP3-405J10.2, RP3-406A7.3, RP3-468K18.6, RP3-497J21.1, RP5-854E16.2, RPL21P23, RPL23AP64, RPL23AP7, RPL29P23, RPS3AP34,
RPS6P21, SAP30, SBF1P1, SCD5, SCGB1C1, SCGB1C2, SEC63, SEMA6D, SEPTIN7, SETBP1, SEZ6L, SH3PXD2B, SHC3, SLAIN1, SLC13A3, SLC1A3, SLC1A4, SLC25A18, SLC35B1, SLC39A12, SLC4A4, SLC6A11, SLC6A16, SLITRK2, SLX9P1,
SMOC1, SOX8, SPAAR, SPAG17, SPARCL1, SPON1, SPRED1, SRGAP2B, SRGAP2C, SRGAP3, SRSF12, STON2, SUMO2P6, SURF1, SYT11, SYT9, TAF7L, TAF9B, TCF4, TFPI, TIMM21, TMEM120B, TMEM167B, TMEM229A, TMEM52B,
TPM3P8, TRIL, TRIM40, TRIP4, TSLP, TTYH1, UBL3, UMAD1, USP32P3, VCAM1, VDAC1P2, WDR73, WHAMMP2, WSCD1, YBX1P6, ZBTB10, ZCCHC24, ZDHHC3, ZFAND2A, ZFPM2, ZNF415P1, ZNF534, ZNF678, ZNRF4
